Congenital Heart Defects, Multiple Types, 2
Homo sapiens, Rat Genome Database disease ontology annotations

Identifier: DOID:9007753
Synonyms: CHTD2; Congenital heart defects, nonsyndromic, 2; Congenital Heart Disease, Multiple Types, 2; TAB2-RELATED CONDITION; TAB2-RELATED DISORDER
Parent terms: is a Congenital Heart Defects, Multiple Types
Evidence codes: IAGP association of genotype and phenotype

Genes annotated directly (1):
- TAB2 (TGF-beta activated kinase 1 (MAP3K7) binding protein 2): IAGP from ClinVar; IAGP from OMIM; IAGP from ClinVar PMID:20493459; 3 more
